Phenotype: increased T cell apoptosis
Species: Rattus norvegicus
Database: Rat Genome Database, Mammalian Phenotype annotations
Description: increase in the number of T cells undergoing programmed cell death
Identifier: MP:0006413
Synonyms: increased T lymphocyte apoptosis; increased T-cell apoptosis; increased T-lymphocyte apoptosis
Parent terms: is a increased apoptosis; is a abnormal T cell apoptosis

Genes whose perturbation gives this phenotype (1):
- Pon1 (paraoxonase 1): PMID:30262871
